Organism: Mus musculus
Source: Enrichr library Allen Brain Atlas
Set type: genes expressed above or below the brain average in a brain structure
Resource: http://www.brain-map.org/

Up-regulated or higher (301):
A3galt2, Aanat, Adamts13, Adck5, Agbl3, Prg3, Akap7, Aldh3a1, Aldob, Alx3, Ambp, Angptl4, Ankrd17, Ap1m2, Aqp8, Arhgap42, Arl13a, Arrdc5, Aspm, Astl, Atxn7l3b, Bace2, Baiap2l2, Bbs1, Bcl2a1a,
C1d, C1qtnf3, C2ORF50, C5ORF45, C9ORF116, C9ORF43, Ca1, Casp4, Casp9, Cbl, Ccl5, Ccnyl1, Cd180, Cd19, Cd274, Cdh16, Chmp6, CHST6, Clec4a2, Clec7a, Clhc1, Cngb3, Cox15, Cpsf4l, Crabp1,
Crip1, Csn3, Cst6, Dcstamp, Ddr2, Ddx3y, Dedd, Dhrs9, Dnajb9, Dnajc19, Dntt, Dpp4, Dpys, Dusp2, Dut, Efna4, Elf3, Emp1, Endog, Entpd8, Eri1, Esr2, Exd1, Fam180a, Fam3c,
Fbln2, Fbxo48, Fcer1g, Fer1l5, Fgf4, Figla, Fosl2, Frzb, Fscn2, Ftmt, Fut7, Fzd10, Gabpa, Gabrr1, Gabrr2, Gadd45g, Gal3st2, Gata1, Gbgt1, Gbp2, Gdf15, Gdpd3, Gdpd4, Gjb4, Gk2,
Gkn1, Gng4, Gnpda2, Golga4, Gpr3, Gpr65, Gprc5a, Grk5, Gstm1, Gtf2h3, Gtpbp4, Guf1, Gzma, Has2, Hat1, Helt, Hephl1, Hes1, HIST2H3A, Hoxb4, Ifngr2, Igbp1, Igsf1, Il36a, Il5,
Inhbc, Ism1, Kank1, Kank3, Kcng2, Kcnh6, Kcnk9, KIAA0040, Kiss1, Krt17, Lama4, Lgals12, Lgr6, Lilrb4a, Lipt1, LOC730159, Lrrc15, Lrrc25, Ltbp1, LTO1, Ly9, Lyzl1, Map2k2, Mas1, Matcap1,
Matn2, Mctp1, Med11, Med9, Mgat4c, Mmp21, Mrgprd, Mtx2, Mybl1, Myo3a, Myocd, Myot, Ncapg2, Ndst4, Nectin1, Neil2, Neurog2, Nmur2, Npc1l1, Nr0b2, Nsun3, Nubpl, Nup210l, Ocel1, OR1I1,
Or1q1, Or2t6, Or4k1, Or52b2, OR7C1, OR8H1, Ormdl1, Osbpl11, Otx1, Oxtr, P2ry14, Parvb, Pcdha4, Pcdhgb1, Pcsk5, Pdgfc, Pgap1, Pglyrp3, Pias3, Pik3c2a, Pkp4, Pla2g4c, Plb1, Plch1, Plekha2,
Pm20d2, Pnpla5, Pold1, Polr1h, Ppara, Ppfibp1, Ppp1r35, Ppp1r3d, Ppp3r2, Ppp6c, Prf1, Prpsap1, Prr15l, Psma8, Ptpn1, Ptprh, Ptprt, Pum1, Pus3, R3hdml, Rab22a, Rab39b, Rab44, Rapsn, Rasl12,
Rbm45, Rbm6, Rdh12, Rims4, Ripk4, Rnf183, S100a4, S100g, Sec61b, Sema3a, Serpina11, Serpina12, Serpina5, Serpinb13, Sfrp4, Sh2d6, Sirpb1a, Slc12a1, Slc22a14, Slc22a2, Slc25a21, Slc38a5, Slc40a1, Slc44a5, Slc45a2,
Slc67a2, Slc7a7, SLCO1A2, Slco4c1, Snapc2, Sox17, STRA13, Sun3, Taar6, Tafa4, Tarbp2, Tatdn3, Tbc1d14, Tbx2, Tceanc, Tcf15, Tdrd6, Tekt3, Tent4b, Tex22, Tfap2e, Tff3, Tfpi2, Tgds, Tm4sf20,
Tmeff1, TMEM110-MUSTN1, Tmem181a, Tmem240, Tmem245, Tmem40, Tmprss15, Tnfaip2, Tpo, Tslp, Ttll6, Txndc17, Usp37, Usp42, Usp51, Uxt, Vac14, Vcl, Wdr25, Wif1, Wnt5b, Xirp1, Zfp786, Zfr, Zmynd15,
ZNF595

Down-regulated or lower (300):
Prodh2, Mrpl54, Plk1, Wfdc9, Prox2, Ifng, C16ORF93, Map3k6, Epha8, Acsm5, Csrp3, Tmem154, Adpgk, Lepr, Ggct, Adipor2, Igfals, Aspg, Yipf6, Prr5l, Txnip, Foxl1, P4ha3, Rcbtb1, Lrrcc1,
Pnpla7, Scn9a, Zc3h8, Snip1, Utp11, Plekha4, Tmprss4, Cyp26b1, Nr1h3, C16ORF70, Nfkbie, Dscam, Crebl2, Slc22a5, Pgm3, C7ORF49, Chrac1, Crybb1, Pigz, Lamb2, Sh2b2, Fcgbp, Upp1, Nudt12, Phospho2,
Arrdc1, Sall2, Sgo1, Stat5a, Ttc34, C1ORF194, Zfp512, Oprk1, Pdcd1lg2, Rab4b, Taf13, Styk1, Sdsl, Slc3a1, Btd, Dhtkd1, Tgif1, Tuft1, St8sia6, Fzd9, Sntn, Espnl, Dach1, Slc39a8, Iqub,
Sox21, Ephb2, Ltbp3, Cables1, Spag6, Zfp92, Adgrg3, Slc4a2, Plcb4, Guca1a, Esrp2, Hspb8, Pparg, Cep350, Ephx3, Slc7a10, Dppa5a, Cog8, Cpa2, Cited1, Tex101, Slco4a1, Myl2, Mcat, C6ORF211,
Itk, Trim72, Guca2a, Def6, Anxa10, Ptprcap, Magee2, Otx2, Cdh22, Stat1, Slc16a6, Rgs17, Cdkn2aip, Il6st, Cdkn2d, Plekha8, Hmx3, Washc4, Sdr9c7, Traf3ip2, Arhgap9, Adap2, Hmg20b, Arl6ip4, Dio1,
Orc3, Aen, Emb, Lysmd2, Foxo4, Evpl, Ppp1r14d, Sftpd, Plcb2, Hes6, Cd40, C9ORF156, Greb1, Ankrd33, Clcn5, Klb, Actl9, Timm8a1, Elovl2, Aldh18a1, Cpt1a, ZNF566, Fkbp7, Gemin7, Mid1ip1,
Ucp3, G6pc3, Tnni2, Gsto2, Scx, Yars1, Nck1, Pno1, Htra2, Gjb6, Gpld1, Etfrf1, Lrguk, Cbln1, Arhgef40, Rabl2, Pcdhb16, Kif6, Sparc, Itpkb, Als2cl, Ampd2, Dnajc12, Spef2, Ofd1,
Kcnj10, Atg2a, Timm17b, Ms4a5, Cdyl, Cd209a, Ikzf2, Slc39a14, Nr1i3, Gck, Agmat, Il1r1, Ccdc137, Nudt17, Pcolce2, Aifm2, Sncg, Il12rb1, Prss36, Bcl2l14, Gca, Fam149a, Mab21l1, Cenpl, Rgs16,
C11ORF74, Sstr5, Hes3, Pou2af1, Lsm6, Ccr7, Exosc3, Cfap57, Gosr1, Gpam, Hcn2, Bend6, Fntb, Sowahd, Pglyrp1, Spink5, Or52d1, Zcwpw2, Septin6, Rbms3, Exosc4, Ak8, Mtrr, Tmem160, Crot,
Fnta, Zfp609, Gtf2a1l, Akap12, Frrs1, Cstb, Tnni1, Grhpr, Mrgprx2, Timp4, Nfkbib, Poglut1, Nup37, Tssk3, Tat, Etfa, Tmem208, Ncr1, Yipf2, Il12b, Grk1, Impg1, Ddx51, G0s2, Izumo3,
Atp2a3, Stard9, Tmem150b, Ush1c, Agtr2, Ip6k3, Alkbh2, Trim28, Fcrl1, Slc6a9, Znhit6, Pgf, Rab9b, Gckr, Fam89a, Lamtor2, C15ORF48, TAS2R4, Cxcr6, Edn3, Fam167b, St6galnac1, Trpv6, Afp, Rabep2,
Fbxo2, Rnf170, Chst3, Ei24, Rcan3, Elovl1, Il7r, Htr4, Dgcr2, Acer2, Nxt2, Nkapl, Mettl15, Prr15, Dgkk, Mcc, Stard10, Dtx3l, Il33, Atp7a, Ube2i, Mrgprf, Angpt4, C2cd3, Baz2b

Gene list: Taenia tecta, dorsal part
